inositol-1,3,4,5-tetrakisphosphate 5-phosphatase activity
Sus scrofa, Gene Ontology annotations

Catalysis of the reaction: 1D-myo-inositol 1,3,4,5-tetrakisphosphate + H2O = 1D-myo-inositol 1,3,4-trisphosphate + phosphate.

Identifier: GO:0052659
Synonyms: D-myo-inositol (1,3,4,5)-polyphosphate 5-phosphatase activity; Ins(1,3,4,5)P(4) 5-phosphatase activity; Ins(1,3,4,5)P4 5-phosphatase activity
Parent terms: is a inositol-polyphosphate 5-phosphatase activity; is a inositol tetrakisphosphate phosphatase activity
Aspect: molecular function
Evidence codes: IEA electronic annotation

Genes annotated directly (1):
- INPP5A (inositol polyphosphate-5-phosphatase A): enables, IEA
